# succinate-CoA ligase (ADP-forming) activity (GO:0004775)

Organism: Homo sapiens
Source: miEAA, GO Annotations indirect mature

microRNAs (23):
hsa-miR-4659a-3p, hsa-miR-124-3p, hsa-miR-6832-3p, hsa-miR-6734-3p, hsa-miR-5581-5p, hsa-miR-6887-3p, hsa-miR-3127-3p, hsa-miR-16-5p, hsa-miR-30a-5p, hsa-miR-92a-3p, hsa-miR-339-5p, hsa-miR-3679-3p, hsa-miR-6793-3p, hsa-miR-627-3p, hsa-miR-6875-3p, hsa-miR-2355-5p, hsa-miR-4659b-3p, hsa-miR-6756-3p, hsa-miR-423-3p, hsa-miR-122-5p, hsa-miR-1-3p, hsa-miR-93-3p, hsa-miR-4297
